# microtubule bundle formation

Organism: Candida albicans SC5314
Source: Gene Ontology annotations
Aspect: biological process
Evidence codes: IEA electronic annotation

A process that results in a parallel arrangement of microtubules.

Genes annotated directly (1):
- KAR3 (Kar3p): acts upstream of or within, IEA

Identifier: GO:0001578
Synonyms: microtubule bundling
Parent terms: is a microtubule cytoskeleton organization
